mmu-miR-5116
Mus musculus, DIANA-TarBase v9

Targets supported by HITS-CLIP (6):
Ikzf4, Mdm2, Rundc1, Strn, Tpm3-rs7, Vim
